microRNA: gga-miR-7441-3p
Species: Gallus gallus
Database: miRDB v6.0
Method: targets predicted by MirTarget, scored from 50 to 100; a score above 80 is most likely real

Predicted targets, score 80 to 90 (25):
METTL4, PDZRN4, RNF44, PPP3R1, TMIE, SLC22A15L, MANEA, SSFA2, HAPLN1, CEP126, MICU2, CFAP57, PRDM1, SLC13A1, CADM2, CDAN1, TNFSF10, MFSD11, SH3D19, BIN1, C15orf62, KCNJ6, LOC424109, COQ2, LOC101748511

Predicted targets, score 90 to 100 (2):
- CHD1 (chromodomain helicase DNA binding protein 1Z)
- TLN2 (talin 2)

Transcript models since retired from RefSeq, score 80 or more (16):
- XM_015289805
- XM_015289818
- XM_015293504
- XM_420564
- XM_015289813
- XM_015289811
- XM_004941125
- XM_015289812
- XM_015289814
- XM_015276666
- XM_015289809
- XM_015289804
- XM_015295291
- XM_015298266
- XM_015289803
- XM_015280597
